Cell type: Trophectoderm cell, Embryo
Species: Mus musculus
Database: CellMarker 2.0
Cell Ontology: CL:0002217
Papers: Single-cell RNA-seq analysis of mouse preimplantation embryos by third-generation sequencing. PLoS biology 2020 (PMID 33378329)
Tissue: Embryo
Condition: normal

Marker genes (5):
- Cdx2 (caudal type homeobox 2): experiment (PMID 33378329)
- Elf5 (E74-like factor 5): experiment (PMID 33378329)
- Eomes (eomesodermin): experiment (PMID 33378329)
- Gata3 (GATA binding protein 3): experiment (PMID 33378329)
- Tfap2a (transcription factor AP-2, alpha): experiment (PMID 33378329)
